west nile fever
Homo sapiens, Harmonizome dataset DISEASES Text-mining Gene-Disease Association Evidence Scores

A viral infectious disease that results_in infection, has_material_basis_in West Nile virus, which is transmitted_by Culex and transmitted_by Aedes mosquitoes. The infection has_symptom fever, has_symptom sore throat, has_symptom headache, has_symptom body ache, has_symptom nausea, has_symptom maculopapular rash and has_symptom vomiting. (Human Disease Ontology, DOID_2366)

Set type: disease
Association: gene-disease associations from automated text-mining of biomedical literature
Measurement: association by text-mining

Genes (17):
RPS29 DEFA1B DEFA1 STAB2 FBXO42 RAF1 SELPLG CD209 IFNE ERVW-1 KRAS HSPD1 IFNA2 LARGE1 F5 GOT1 GOT2
